Elevated expression in urinary bladder (tissue)
Homo sapiens, Human Protein Atlas

Genes (189):
- AARD (alanine and arginine rich domain containing protein): (tissue enhanced, 7.1 nTPM)
- AC141272.1: (group enriched, 37.7 nTPM)
- ACER2: (group enriched, 36.7 nTPM)
- ADGRF1: (group enriched, 39.7 nTPM)
- ADORA2B: (tissue enhanced, 15.6 nTPM)
- ADRB3: (tissue enhanced, 5.2 nTPM)
- ALDH1A3: (tissue enhanced, 116.7 nTPM)
- ALKAL1: (tissue enhanced, 1.5 nTPM)
- AQP3: (tissue enhanced, 642.4 nTPM)
- AREG: (tissue enhanced, 135.5 nTPM)
- ATP1A4: (tissue enhanced, 4.8 nTPM)
- BDKRB1: (tissue enhanced, 21.8 nTPM)
- BDKRB2: (tissue enhanced, 38.4 nTPM)
- BMP3 (bone morphogenetic protein 3): (tissue enhanced, 8.9 nTPM)
- BTBD16 (BTB domain containing 16): (tissue enhanced, 18.8 nTPM)
- CCL11: (tissue enhanced, 38.2 nTPM)
- CCL13: (tissue enhanced, 28.3 nTPM)
- CCL2: (tissue enhanced, 701.0 nTPM)
- CCL20: (group enriched, 179.3 nTPM)
- CCR4: (tissue enhanced, 5.1 nTPM)
- CLDN4: (tissue enhanced, 282.7 nTPM)
- CLEC3A: (tissue enhanced, 5.4 nTPM)
- COL19A1: (tissue enhanced, 2.6 nTPM)
- COL4A6: (tissue enhanced, 40.3 nTPM)
- CRTAC1: (tissue enhanced, 50.4 nTPM)
- CSF3: (tissue enhanced, 53.4 nTPM)
- CTHRC1: (tissue enhanced, 78.9 nTPM)
- CXCL6: (group enriched, 24.8 nTPM)
- CYP1A1: (tissue enhanced, 59.6 nTPM)
- CYP24A1: (group enriched, 27.0 nTPM)
- DHRS2: (tissue enhanced, 417.5 nTPM)
- DUOX2: (tissue enhanced, 86.8 nTPM)
- DUOXA2 (dual oxidase maturation factor 2): (tissue enhanced, 39.0 nTPM)
- DUSP5 (dual specificity phosphatase 5): (tissue enhanced, 163.7 nTPM)
- EDARADD: (tissue enhanced, 8.1 nTPM)
- ENSG00000258691: (tissue enhanced, 1.4 nTPM)
- ENSG00000278263: (tissue enhanced, 91.4 nTPM)
- ENSG00000283321: (group enriched, 14.3 nTPM)
- EVX1: (tissue enhanced, 2.8 nTPM)
- FOSL1: (tissue enhanced, 78.4 nTPM)
- FOXF1: (tissue enhanced, 48.0 nTPM)
- FOXQ1: (tissue enhanced, 50.0 nTPM)
- GATA5: (tissue enhanced, 15.9 nTPM)
- GLP2R: (tissue enhanced, 12.1 nTPM)
- GPR84: (tissue enhanced, 14.6 nTPM)
- GPRC5A: (tissue enhanced, 121.8 nTPM)
- GPX2: (tissue enhanced, 323.3 nTPM)
- GZMB (granzyme B): (group enriched, 17.2 nTPM)
- HAS2: (tissue enhanced, 19.0 nTPM)
- HAS3 (hyaluronan synthase 3): (tissue enhanced, 86.6 nTPM)
- HBEGF: (tissue enhanced, 119.6 nTPM)
- HOXA1: (tissue enhanced, 5.0 nTPM)
- HPGD: (tissue enhanced, 352.4 nTPM)
- HS3ST5: (tissue enhanced, 2.1 nTPM)
- ICAM1: (tissue enhanced, 200.0 nTPM)
- IFNE: (tissue enhanced, 1.4 nTPM)
- IGHG1: (group enriched, 3756.3 nTPM)
- IGHJ4: (group enriched, 555.5 nTPM)
- IGHV1-58: (tissue enriched, 192.5 nTPM)
- IGHV1-69: (tissue enhanced, 155.9 nTPM)
- IGHV2-26: (tissue enhanced, 214.8 nTPM)
- IGHV3-13: (tissue enhanced, 85.0 nTPM)
- IGHV3-15: (group enriched, 166.5 nTPM)
- IGHV3-20: (tissue enhanced, 76.9 nTPM)
- IGHV3-30: (group enriched, 355.8 nTPM)
- IGHV3-35: (group enriched, 19.2 nTPM)
- IGHV3-38 (immunoglobulin heavy variable 3-38 (non-functional)): (tissue enhanced, 6.8 nTPM)
- IGHV3-43: (tissue enhanced, 143.8 nTPM)
- IGHV3-66: (tissue enhanced, 97.5 nTPM)
- IGHV3-72: (tissue enhanced, 89.3 nTPM)
- IGHV3-73 (immunoglobulin heavy variable 3-73): (tissue enhanced, 76.6 nTPM)
- IGHV3OR16-8: (tissue enhanced, 38.9 nTPM)
- IGHV3OR16-9: (tissue enhanced, 47.3 nTPM)
- IGHV4-28: (group enriched, 115.2 nTPM)
- IGHV4-30-2: (tissue enhanced, 179.2 nTPM)
- IGHV4-34: (tissue enhanced, 253.2 nTPM)
- IGHV4-39: (tissue enhanced, 506.1 nTPM)
- IGHV4-4 (immunoglobulin heavy variable 4-4): (tissue enhanced, 722.3 nTPM)
- IGHV4-59: (tissue enhanced, 659.9 nTPM)
- IGHV4OR15-8: (tissue enhanced, 1.9 nTPM)
- IGHV5-51: (tissue enhanced, 326.3 nTPM)
- IGKC: (tissue enhanced, 23289.0 nTPM)
- IGKJ1: (group enriched, 1051.7 nTPM)
- IGKJ5: (group enriched, 418.2 nTPM)
- IGKV1-16: (tissue enhanced, 244.3 nTPM)
- IGKV1-33: (tissue enhanced, 570.4 nTPM)
- IGKV1-37: (tissue enhanced, 5.2 nTPM)
- IGKV1-5: (tissue enhanced, 887.2 nTPM)
- IGKV1-8 (immunoglobulin kappa variable 1-8): (group enriched, 39.1 nTPM)
- IGKV1D-37: (tissue enhanced, 18.9 nTPM)
- IGKV2-24: (tissue enhanced, 879.0 nTPM)
- IGKV2D-24: (tissue enhanced, 14.3 nTPM)
- IGKV3-11: (tissue enhanced, 1710.9 nTPM)
- IGKV3-15: (tissue enhanced, 737.4 nTPM)
- IGKV3D-15: (group enriched, 54.5 nTPM)
- IGKV3D-7: (tissue enhanced, 5.1 nTPM)
- IGKV6D-21: (group enriched, 213.4 nTPM)
- IGLC3: (tissue enhanced, 3496.7 nTPM)
- IGLJ3: (group enriched, 138.3 nTPM)
- IGLJ6: (group enriched, 4.8 nTPM)
- IGLV1-36: (tissue enhanced, 81.2 nTPM)
- IGLV1-51: (tissue enhanced, 1487.4 nTPM)
- IGLV3-16: (group enriched, 40.1 nTPM)
- IGLV3-21: (tissue enhanced, 725.7 nTPM)
- IGLV3-32: (tissue enhanced, 1.3 nTPM)
- IGLV4-60: (tissue enhanced, 174.3 nTPM)
- IGLV4-69: (group enriched, 191.7 nTPM)
- IGLV5-48: (tissue enhanced, 2.5 nTPM)
- IGLV6-57: (tissue enhanced, 633.7 nTPM)
- IGLV7-46: (tissue enhanced, 417.2 nTPM)
- IL17C: (tissue enhanced, 1.5 nTPM)
- IL1A: (tissue enhanced, 24.1 nTPM)
- IL1B: (tissue enhanced, 117.2 nTPM)
- IL22: (tissue enhanced, 1.4 nTPM)
- IL23A: (tissue enriched, 41.5 nTPM)
- IL24 (interleukin 24): (tissue enhanced, 13.5 nTPM)
- IL2RA: (tissue enhanced, 10.1 nTPM)
- IL33 (interleukin 33): (tissue enhanced, 114.2 nTPM)
- IL6: (tissue enhanced, 256.4 nTPM)
- IL9R: (tissue enhanced, 4.0 nTPM)
- KRT17: (tissue enhanced, 590.8 nTPM)
- KRT19: (tissue enhanced, 729.8 nTPM)
- KYNU: (tissue enhanced, 48.0 nTPM)
- LAMB3: (tissue enhanced, 68.2 nTPM)
- LAMC2 (laminin subunit gamma 2): (tissue enhanced, 36.5 nTPM)
- LIF: (tissue enhanced, 84.6 nTPM)
- LOC102723407: (tissue enhanced, 406.8 nTPM)
- MARCOL: (tissue enhanced, 1.3 nTPM)
- MMP1: (tissue enhanced, 48.6 nTPM)
- MMP12: (tissue enhanced, 15.0 nTPM)
- MMP13: (tissue enriched, 10.7 nTPM)
- MMP7 (matrix metallopeptidase 7): (tissue enhanced, 197.0 nTPM)
- MPZL2: (tissue enhanced, 145.5 nTPM)
- MSX2: (tissue enhanced, 16.3 nTPM)
- MYH11: (tissue enhanced, 2375.2 nTPM)
- OAS1: (tissue enhanced, 103.7 nTPM)
- OR13A1: (tissue enhanced, 1.0 nTPM)
- OSR1: (tissue enhanced, 69.7 nTPM)
- P2RX1: (tissue enhanced, 82.5 nTPM)
- PADI3: (group enriched, 25.6 nTPM)
- PGM5: (tissue enhanced, 218.9 nTPM)
- PITX2: (tissue enhanced, 26.9 nTPM)
- PLA2G2F: (group enriched, 9.8 nTPM)
- PLAT (plasminogen activator, tissue type): (tissue enhanced, 169.0 nTPM)
- PLAU: (tissue enhanced, 119.5 nTPM)
- PRDM6: (tissue enhanced, 8.8 nTPM)
- PTGES: (tissue enhanced, 73.1 nTPM)
- PTGS1: (tissue enhanced, 227.5 nTPM)
- PTGS2: (tissue enhanced, 151.3 nTPM)
- PTPRQ: (tissue enhanced, 4.6 nTPM)
- PTX3: (tissue enhanced, 177.9 nTPM)
- RBFOX3: (group enriched, 78.6 nTPM)
- S100A2: (tissue enhanced, 1021.6 nTPM)
- S100P: (group enriched, 1656.2 nTPM)
- SCARA5 (scavenger receptor class A member 5): (tissue enhanced, 82.3 nTPM)
- SCN11A: (tissue enhanced, 2.0 nTPM)
- SELE: (tissue enhanced, 52.2 nTPM)
- SFRP2: (tissue enhanced, 287.2 nTPM)
- SHH: (tissue enhanced, 15.1 nTPM)
- SHROOM1: (tissue enhanced, 62.7 nTPM)
- SIGLEC15: (tissue enhanced, 1.2 nTPM)
- SLC14A1 (solute carrier family 14 member 1 (Kidd blood group)): (tissue enhanced, 84.8 nTPM)
- SLITRK6: (tissue enhanced, 13.8 nTPM)
- SMTN: (tissue enhanced, 510.6 nTPM)
- SNX31 (sorting nexin 31): (tissue enhanced, 15.4 nTPM)
- SPOCD1: (tissue enhanced, 8.9 nTPM)
- SPTSSB: (tissue enhanced, 62.6 nTPM)
- SYNM: (tissue enhanced, 445.8 nTPM)
- SYT8 (synaptotagmin 8): (tissue enhanced, 35.9 nTPM)
- TACR3 (tachykinin receptor 3): (group enriched, 1.7 nTPM)
- THY1: (tissue enhanced, 201.6 nTPM)
- TMC7: (tissue enhanced, 7.6 nTPM)
- TMEM238L: (group enriched, 20.2 nTPM)
- TMPRSS4: (tissue enhanced, 69.6 nTPM)
- TNFAIP2: (tissue enhanced, 258.7 nTPM)
- TNFAIP3: (tissue enhanced, 146.3 nTPM)
- TNFAIP6: (tissue enriched, 181.9 nTPM)
- TNFRSF21: (tissue enhanced, 138.2 nTPM)
- TNIP3: (tissue enhanced, 3.9 nTPM)
- TRIM31: (group enriched, 15.7 nTPM)
- TRPA1: (tissue enhanced, 25.9 nTPM)
- TSLP: (tissue enhanced, 11.2 nTPM)
- UGT1A6: (group enriched, 83.3 nTPM)
- UGT1A8: (tissue enhanced, 28.0 nTPM)
- UPK1A (uroplakin 1A): (tissue enriched, 122.1 nTPM)
- UPK1B: (tissue enhanced, 82.9 nTPM)
- UPK2: (tissue enriched, 61.6 nTPM)
- UPK3A: (group enriched, 39.1 nTPM)
- UPK3B: (group enriched, 34.1 nTPM)
